Organism: Homo sapiens
Source: Harmonizome dataset NURSA Protein Complexes
Set type: protein complex
Association: protein-protein complex associations by identification of protein in complex recovered using IP-MS
Measurement: protein complex by immuno-precipitation followed by mass spectrometry

Genes (120):
- EEF2 (eukaryotic translation elongation factor 2)
- HSPA1A (heat shock protein family A (Hsp70) member 1A)
- C4B (complement C4B (Chido/Rodgers blood group))
- RPLP2 (ribosomal protein lateral stalk subunit P2)
- FLNB (filamin B)
- CUL2 (cullin 2)
- PTPN12 (protein tyrosine phosphatase non-receptor type 12)
- TUBA1C (tubulin alpha 1c)
- SLC46A3 (solute carrier family 46 member 3)
- YBX1 (Y-box binding protein 1)
- RPA1 (replication protein A1)
- C8A (complement C8 alpha chain)
- HSP90AA1 (heat shock protein 90 alpha family class A member 1)
- CSNK1A1 (casein kinase 1 alpha 1)
- PFN1 (profilin 1)
- FYB1 (FYN binding protein 1)
- TUBB3 (tubulin beta 3 class III)
- RPL19 (ribosomal protein L19)
- FLNA (filamin A)
- UBAP2L (ubiquitin associated protein 2 like)
- PFKP (phosphofructokinase, platelet)
- TUBB2A (tubulin beta 2A class IIa)
- IGFBP3 (insulin like growth factor binding protein 3)
- HSP90AB1 (heat shock protein 90 alpha family class B member 1)
- MPRIP (myosin phosphatase Rho interacting protein)
- ROBO1 (roundabout guidance receptor 1)
- DLAT (dihydrolipoamide S-acetyltransferase)
- ACTB (actin beta)
- EPRS1 (glutamyl-prolyl-tRNA synthetase 1)
- HSPA1L (heat shock protein family A (Hsp70) member 1 like)
- TUBA3E (tubulin alpha 3e)
- HSPB1 (heat shock protein family B (small) member 1)
- EXOSC10 (exosome component 10)
- RPLP0 (ribosomal protein lateral stalk subunit P0)
- VIM (vimentin)
- RFC2 (replication factor C subunit 2)
- RPL7 (ribosomal protein L7)
- DYNC1H1 (dynein cytoplasmic 1 heavy chain 1)
- CMYA5 (cardiomyopathy associated 5)
- PCMTD1 (protein-L-isoaspartate (D-aspartate) O-methyltransferase domain containing 1)
- BUB1B (BUB1 mitotic checkpoint serine/threonine kinase B)
- IQGAP1 (IQ motif containing GTPase activating protein 1)
- NPM1 (nucleophosmin 1)
- FHL2 (four and a half LIM domains 2)
- CNOT1 (CCR4-NOT transcription complex subunit 1)
- HSPA5 (heat shock protein family A (Hsp70) member 5)
- GTF2I (general transcription factor IIi)
- TRIP13 (thyroid hormone receptor interactor 13)
- DARS1 (aspartyl-tRNA synthetase 1)
- TOP2A (DNA topoisomerase II alpha)
- ACTG2 (actin gamma 2, smooth muscle)
- YWHAH (tyrosine 3-monooxygenase/tryptophan 5-monooxygenase activation protein eta)
- HSP90B1 (heat shock protein 90 beta family member 1)
- CSNK1A1L (casein kinase 1 alpha 1 like)
- ARAP2 (ArfGAP with RhoGAP domain, ankyrin repeat and PH domain 2)
- TUBB4B (tubulin beta 4B class IVb)
- HSPA6 (heat shock protein family A (Hsp70) member 6)
- GAPVD1 (GTPase activating protein and VPS9 domains 1)
- ABL2 (ABL proto-oncogene 2, non-receptor tyrosine kinase)
- C9orf78 (chromosome 9 open reading frame 78)
- HNRNPM (heterogeneous nuclear ribonucleoprotein M)
- ESCO2 (establishment of sister chromatid cohesion N-acetyltransferase 2)
- NUP35 (nucleoporin 35)
- AHNAK (AHNAK nucleoprotein)
- MAP3K4 (mitogen-activated protein kinase kinase kinase 4)
- HNRNPK (heterogeneous nuclear ribonucleoprotein K)
- CDK5RAP2 (CDK5 regulatory subunit associated protein 2)
- NRK (Nik related kinase)
- FASN (fatty acid synthase)
- MAP4K4 (mitogen-activated protein kinase kinase kinase kinase 4)
- NMNAT1 (nicotinamide nucleotide adenylyltransferase 1)
- FIS1 (fission, mitochondrial 1)
- ACTG1 (actin gamma 1)
- FHL3 (four and a half LIM domains 3)
- HSPA8 (heat shock protein family A (Hsp70) member 8)
- ELOB (elongin B)
- DBT (dihydrolipoamide branched chain transacylase E2)
- TNPO2 (transportin 2)
- PCBP1 (poly(rC) binding protein 1)
- DCD (dermcidin)
- SAR1A (secretion associated Ras related GTPase 1A)
- MYH9 (myosin heavy chain 9)
- CUL5 (cullin 5)
- ELOC (elongin C)
- UBQLN4 (ubiquilin 4)
- MCM4 (minichromosome maintenance complex component 4)
- YWHAB (tyrosine 3-monooxygenase/tryptophan 5-monooxygenase activation protein beta)
- TRIM21 (tripartite motif containing 21)
- TUBB7P (tubulin beta 7 pseudogene)
- TUBA4A (tubulin alpha 4a)
- PRDX1 (peroxiredoxin 1)
- LMNA (lamin A/C)
- EIF4G1 (eukaryotic translation initiation factor 4 gamma 1)
- HSPA1B (heat shock protein family A (Hsp70) member 1B)
- UNC13A (unc-13 homolog A)
- OGDH (oxoglutarate dehydrogenase)
- LYZ (lysozyme)
- TBC1D10C (TBC1 domain family member 10C)
- TUBB (tubulin beta class I)
- GCN1 (GCN1 activator of EIF2AK4)
- HSPA2 (heat shock protein family A (Hsp70) member 2)
- PDHX (pyruvate dehydrogenase complex component X)
- TUBB6 (tubulin beta 6 class V)
- KARS1 (lysyl-tRNA synthetase 1)
- PCBP2 (poly(rC) binding protein 2)
- EEF1A2 (eukaryotic translation elongation factor 1 alpha 2)
- MYL12A (myosin light chain 12A)
- CPD (carboxypeptidase D)
- EIF4A1 (eukaryotic translation initiation factor 4A1)
- RPL11 (ribosomal protein L11)
- TUBA1B (tubulin alpha 1b)
- PLS1 (plastin 1)
- MID1 (midline 1)
- DSG1 (desmoglein 1)
- EEF1A1 (eukaryotic translation elongation factor 1 alpha 1)
- DLD (dihydrolipoamide dehydrogenase)
- DLST (dihydrolipoamide S-succinyltransferase)
- NUCLEOLIN (nucleolin multifunctional protein)
- HSPD1 (heat shock protein family D (Hsp60) member 1)
- NDRG1 (N-myc downstream regulated 1)

Gene list: BL6012 (PHIP)
